# L-proline transmembrane transporter activity

Organism: Candida albicans SC5314
Source: Gene Ontology annotations
Aspect: molecular function
Evidence codes: IMP mutant phenotype

Enables the transfer of L-proline from one side of a membrane to the other. L-proline is pyrrolidine-2-carboxylic acid.

Genes annotated directly (1):
- GNP2: enables, IMP PMID:35073760

Identifier: GO:0015193
Parent terms: is a neutral L-amino acid transmembrane transporter activity; is a L-amino acid transmembrane transporter activity
